Organism: Homo sapiens
Source: Enrichr library ChEA 2022
Set type: target genes near binding peaks of a transcription factor in ChIP experiments
Resource: https://maayanlab.cloud/chea3/

Genes (1577):
CLCA1 LMX1A GJB4 HTR1D DENND2C SFN OR4F3 UCN3 BCAR3 CYP26A1 BMP8B DENND1B CA6 EDARADD SEPHS1 SLC16A4 BARHL2 DMAP1 NPHS2 LYPLA2 LARP4B PCBD1 ATAD1 ANKRD45 PLA2G2D
CD46 FHAD1 GTPBP4 ZNHIT6 OIT3 FCGR1A HMX3 TRPC6 ZMYM6 RABGGTB SLC9A1 RAP1A ZNF32 MCOLN2 ATF3 ABCD3 CCNJ E2F2 ZYG11B DAB1 PDGFD GBP1 CNKSR1 LUZP2 KLF6
CNN3 FCRL3 BSND CNIH4 CYP4A11 PEF1 PLEKHM2 OLFML3 KCNH1 MEIG1 ARHGAP22 LRRC8B MRTO4 OR10K1 GPR26 RET PAPSS2 CELA3A DDI2 ALDH9A1 RCSD1 CTTNBP2NL SETDB1 CHML STX6
GLYATL1 KIF26B PSMD4 PTER MIB2 DCDC2B BDNF DKK1 RSPO1 GPATCH2 BCL2L15 OTUD7B SGIP1 EXOC6 ZDHHC18 ANGPTL3 SLC30A2 CHIT1 FAM78B SCMH1 GDAP2 LRRC40 PRF1 DCLRE1C PDIK1L
COL16A1 CD247 DTL ARMC3 SMCP IFFO2 UTF1 SRP9 WEE1 MYSM1 EPC1 RCAN3 KCNA2 PSEN2 AADACL4 MSTO1 PTGFR LYZL1 ITGA8 CTNNA3 JMJD1C ZMYND11 ASAH2B FCER1A CENPF
LHX4 LYVE1 RBBP4 USP1 CD34 PRAMEF12 MYOC ZC3H12A AGTRAP IFI6 MPL OPCML SLAMF7 ASAP3 EPHA10 DIO1 CD2 MINPP1 DUSP10 DMRTA2 ZNF648 WDTC1 WAC DENND5A ZNF697
NEK2 PDHX ECHDC3 ZBTB48 KDM1A CALML3 LCK FAM151A PHF13 KCNK2 TSPAN2 FZD4 F11R PRAMEF1 RPE65 GSTM4 CD5L AGAP6 YY1AP1 PAX2 OR6Y1 ADORA3 SLC30A10 TDRD10 PPIH
LDB3 SLC16A1 SYT2 RWDD3 ARHGAP29 HSD3B2 PHYHIPL SLC6A9 FAM171A1 POU3F1 FZD8 ADAR GUCA2B RCC1 MANEAL PAX7 AK2 DPYD FNBP1L INPP5F CR1L TRIT1 ATP6V1G3 JAK1 CAP1
UBR4 VANGL1 ITPKB AMY1B LRRC39 PHC2 FBLIM1 ARHGEF19 EXOSC10 ZRANB1 ENAH ODF2L FAM76A VANGL2 STXBP3 EMX2 ALDH4A1 CNR2 INTS7 PLA2G2E RPTN ESRRG EYA3 COG2 SLC27A3
PDE4B NIPAL3 NPL SAMD13 CRB1 CATSPER4 PRMT6 TNFRSF4 TRIM63 TSHB NUF2 WDR47 DOCK7 IPO9 ABI1 SEC22B SLAMF6 GJA4 SEMA6C CCNL2 SHE PPIAL4D ACTRT2 FRMD4A CTTN
WASF2 ARID4B MAEL SSU72 RHD ZNF691 RC3H1 SMPDL3B LCE2C RPRD2 MRPS15 NBPF10 ADM HOOK1 TXNDC12 RUMY4 PLA2G2C AMPD3 PCGF5 GPAM CTSK CDCA8 TMED5 AKT3 KCND3
NGF MYO7A TIMM23 PRKCQ PMVK MAGI3 GAD2 KCNQ1 ACAP3 DRAM2 ZNF518A PPP2R5A SERTAD4 FBXO6 KIAA0319L TMEM61 SPATA17 PIP4K2A PSMB2 JAKMIP3 AURKAIP1 PIGC FAM131C HP1BP3 ZFYVE9
HPCA CR2 CCDC17 TBX19 GABRD CRYZ TMCO4 PRAMEF17 TMEM53 LSM10 AHCYL1 NPHP4 MAPK8 AKR1E2 ACTN2 NBPF3 LYPLAL1 AGL PLD5 CSTF2T KIAA1614 PPIAL4E KMO LZIC AMY2A
NT5C2 CD55 CCDC30 C1QA TADA1 HES3 CCNY EDNRB NBPF14 PFKFB3 KIF14 PIGK SESN2 HNRNPR PGD MRPL37 MFN2 PLCH2 EXOC8 IFI16 MYO3A CDC20 CITED4 RER1 IL10
FH CLCNKA KCNN3 BCL10 CEP350 ZNF503 RBMXL1 CEPT1 HES5 NOC3L NAV1 MKX DBT ASAH2 PRPF18 SLC38A2 COL13A1 S100A2 COMMD9 F3 CCDC6 OBSCN ARL5B TNR SERGEF
MAN1A2 ATP1B1 SPRR4 TACC2 FAM53B ZNF365 KCNK1 KNCN SLC30A1 GPR137B UVRAG SDC3 MYBPHL KPNA6 ZBTB17 SNX7 FGGY YBX1 MAP1LC3C GBP7 SDHB PTPRC SH3BGRL3 AFAP1L2 RFX5
TCF7L2 TMCO1 PGLYRP3 MOV10 FCHSD2 CAMK2N1 LIN9 ECHDC2 CFHR5 WNT9A PIK3R3 ZCCHC17 INSL5 ZEB1 ADK EPHB2 ZMYM4 VIM MATN1 OPRD1 ALDH18A1 TNFSF18 VCL PPIE CACNB2
HMGN2 RIMS3 AKR1C3 GON4L PADI3 ATAD3B RAB42 ALG14 WDR26 UROD NBL1 PRG4 PGM1 CENPL CROCC RRAGC BMS1 SUFU DFFA PTGFRN KCNMA1 GRK5 DCAF6 HSD17B12 NPPB
PLA2G5 DLG5 KIF17 PRAMEF11 IVL SH3PXD2A DDX20 CFH LRRC8C LRP8 EIF2B3 SLAMF1 TRIM45 ARHGEF10L CPEB3 ATP8B2 UCK2 NADK FBXO28 ZNF593 FOXJ3 DLGAP3 ANGPTL1 PADI6 DIP2C
BAG3 ZNF438 HLX HMGCS2 VCAM1 GPR158 CYP4B1 ATF6 LYST LRRIQ3 HSD11B1 FASLG CACHD1 RPL5 UAP1 MTHFR EPB41 ILDR2 ATP1A1 URB2 PANK4 ZMYM1 ISG15 PIAS3 IL22RA1
TGFB2 NOTCH2 OR10Z1 PRKCZ CELA2B NHLRC2 RNF115 PLCE1 PRDX1 RASSF10 PPCS BTBD8 MACF1 TNFRSF9 PEX14 EPHA2 CYP2J2 FUBP1 NBPF6 LUZP1 EFHD2 MAP7D1 SPEN FOXD3 PHGDH
SLC44A3 ABL2 MR1 VAMP3 DNAJC6 CYP4Z1 KIF2C CAPZA1 NBPF4 TTC13 GPR25 BMP8A PRKG1 EGLN1 SNRNP40 RHOBTB1 PUM1 HIVEP3 CD5 RGS2 NFIA AKIRIN1 OLFML2B LAMC1 S100A10
MCOLN3 DNAJC12 RGS8 DMRTB1 RGS18 S100PBP ITIH2 RALGPS2 TMEM201 PKP1 ITLN2 SPATA6 GBP5 MXRA8 BTRC CELA2A NKAIN1 CPXM2 PSRC1 ST6GALNAC3 TIE1 MBL2 SPON1 TTC39A RAB3B
CTNNBIP1 HIF1AN SERINC2 CLCA2 MNDA HTR6 TPRG1L TNN SPRR2G CAPN8 PTP4A2 BEND7 IDE FAAH PDE4DIP HSD17B7 NRP1 ATAD3A NOC2L SSBP3 MORN1 KCTD3 IGSF21 PHACTR4 AGMAT
NMT2 CYP2R1 KIAA0040 LRRC47 PRAMEF14 GNAI3 MTMR11 OPTC GPN2 SNIP1 TLR5 CD1E BUD13 TSSK3 WNT2B PPP1R8 FNDC5 NMNAT2 XKR8 LAPTM5 SLC22A15 ZNF326 MYOF COMTD1 CUBN
GATAD2B CLSPN CCAR1 TNFSF4 SCP2 UTS2 AKR1C4 PDC LAMC2 CELF2 TFAP2E EDEM3 GPATCH3 CRP C1QB LHX8 DNAJC11 FCGR3A TTF2 RERE TP73 ANKRD30A DFFB CD1A REEP3
LRRC52 GAL LRRC7 SLC2A1 PTPRU LMO2 SERPINC1 GATA3 GSTM3 PLEKHO1 PLA2G12B SMYD3 NEK7 PRSS38 SASS6 NBPF1 GLIS1 SYDE2 AIM2 RBM17 RAB4A HES4 GPR88 BTF3L4 THEM4
FRRS1 OPN4 GPR161 PINK1 EXTL2 CSMD2 SLC2A5 UBL4B RXRG RHOU STX12 TMEM69 NRG3 UBE2T CTSE SDF4 UHMK1 SLC26A9 FMOD GPR52 CNTN2 AGBL4 RHOC BMPR1A FGD4
ETV3 CTH LDLRAD1 FCRL5 RASSF5 MTOR HS2ST1 TNNI3K GJA8 KIAA1217 PEX10 MEAF6 RGS21 LDLRAD2 CEP170 DNAJB12 EXT2 SPTA1 AKR7A2 RCC2 GALNT2 CCDC24 RGS1 KLF17 AKR7A3
LRRN2 CREB3L1 NECAP2 NUP210L FMN2 ARHGAP21 BAMBI CSF3R ABTB2 MUTYH ZZZ3 NUDC PPP1R15B FABP3 ESPN SWAP70 IKBKE DYNC2H1 ARID5B VAV3 PABPC4 NMNAT1 SLC25A33 GRIK4 MIER1
ATP13A2 NENF SMG7 TMEM54 TRAPPC3 CORT FMO1 TRDMT1 LRRC41 LRRC42 POU2F1 PRKAA2 PDE3B ABCA4 SMNDC1 SLC5A9 SF3A3 PTCH2 APOBEC4 STIL MYEOV TXLNA CDK11A HDAC1 AGAP4
PTCHD3 PLEKHG5 PADI4 JUN MSRB2 HERC4 OSBPL9 IVNS1ABP TCEA3 EIF3I XPR1 SPSB1 KHDRBS1 SDCCAG8 MICAL2 ATP2B4 CCDC18 IFI44 SH2D5 PPIAL4C SLC30A7 ELF3 ST3GAL3 DISC1 TAF12
ACTL8 IFI44L NEBL APBB1IP TRNP1 KIF20B IGSF3 CD101 NEUROG3 GPR157 UCHL5 TOR3A COL9A2 DRC8 DNAJC1 PSAP FOXO1 C4BPA ZP4 RSU1 PLA2G2F ZBTB40 ANKRD26 GIPC2 CLCNKB
TMEM51 SNX27 TAF3 HHAT OR4F5 RGS4 RPL11 DNASE2B BEST4 ERI3 PFKP PDZK1 BTBD19 MEF2D GBP6 CAMTA1 PGLYRP4 EGR2 TMEM52 RPS6KC1 SSX2IP SORCS3 GORAB TBCEL COL11A1
SYTL1 LRIG2 EPS15 CHST15 CD164L2 TARBP1 STMN1 F5 TET1 ALX4 DNAH14 DUSP5 GNG5 CACNA1E CAPN2 CHST3 MECR USP48 HRNR CNNM2 IL6R CLDN19 KLHL20 NSMCE4A RGS5
PLA2G2A ZNF436 GBP4 RNF220 GREM2 TRNAU1AP CPT2 ARHGAP12 DRGX PTF1A FCN3 SLC35D1 CELA3B PLXNA2 CSF1 L1TD1 ITLN1 CR1 INPP5B NCF2 SAMD11 ANKRD35 DNAJB4 PPIAL4G SPAG6
ADCY10 NASP MKNK1 RTKN2 SLC6A17 WNT4 TDRD5 CMPK1 CD1D CD84 SYNC CHI3L2 UBXN10 SCCPDH CYP2C18 EIF4G3 TRIM62 SMYD2 LEPROT MAGOH RNF187 FAM107B CGN ALX3 PRELP
PGBD5 RPL22 MXI1 CYP2C9 FBXO2 DHDDS LRRC8D PROX1 KLHL27 RAD54L EVI5 EPHA8 HAX1 MGST3 ZSWIM5 PYHIN1 GHITM TAS1R3 TRIM11 RPF1 C1QC CREM KCNC4 CFHR3 FBXO44
UBE4B KDM5B IL23R TTC4 ACOT7 PADI2 WARS2 TMCC2 TAL1 PARD3 OR10R2 RUNX3 HFM1 MTR PER3 USP33 PDPN MRPS16 ABCB10 PEX11B HES2 PRDM2 HSPB7 PTAFR UBE2U
ANKRD13C DEGS1 CDK11B B3GALNT2 FMO2 AKNAD1 PRDX6 TTC22 MAST2 ADRB1 BEND5 FAM43B ACBD6 DHRS3 TARDBP MED18 CDA FCRL2 GDI2 ZNF281 TTLL10 GPR37L1 SPOCD1 CAMK1G GNG12
LMO4 CHIA SFPQ PUSL1 ECE1 AMY1C SFMBT2 CCDC7 DNM3 CCDC3 BTAF1 YIPF1 SVIL PKN2 LCE3A TOR1AIP2 PADI1 MFSD2A HMCN1 UBE2Q1 NHSL3 PRKACB DHX9 SLC2A7 KIF21B
WDR3 PAQR7 C8B THAP3 ST6GALNAC5 QSOX1 BCL9 NEGR1 SLC25A34 H6PD HCRTR1 EXO1 ALPL C8A SYT6 USP24 OMA1 CSGALNACT2 NR0B2 SRM CTBS GPR3 GADD45A VPS45 TMCO2
DDR2 SLC45A1 MSH4 SH3GLB1 TBX15 DNAJC8 POMGNT1 HSD3B1 F13B PRAMEF20 EXTL1 POGK TARS2 TMEM200B PNRC2 CTRC ANK3 PRDM16 VWA5B1 PM20D1 ROR1 LPGAT1 GFI1 UBASH3B GJD4
CDKN2C XCL1 ACOT11 TMEM39B FCRL4 AADACL3 LIN28A PIGV AKR7L RHCE NT5C1A MEGF6 RASAL2 TMEM72 RNF2 RBP7 PHTF1 ZNF33B FCGR2A NTNG1 C1QL3 PRTFDC1 CYB5R5 LPAR3 S100A7
HSPG2 WLS B3GALT2 SERBP1 RYR2 CACNA1S GDPD4 PPT1 MMEL1 TRIM48 KIF5B CLCN6 GLUL LY9 TSPAN1 SLAMF9 PITRM1 GNL2 TSLIG1 HHIPL2 HABP2 LBR ZMPSTE24 FAF1 TINAGL1
KCNT2 KCNA10 PIK3AP1 PLOD1 CDC14A FLG UQCRHL CD160 SH2D1B LGI1 ADARB2 AGRN SLC44A5 NSUN4 RGS13 SLC39A12 APCS TNFRSF14 DMBX1 TRIM8 GLRX2 TSPAN18 ENO1 TM2D1 DDOST
PTGER3 RIMKLA SLC1A7 CADM3 SUSD4 CAMK1D KIFAP3 CH25H GJB5 PLEKHA7 CREG1 CFAP144 AQP10 GPSM2 ADAM12 CYP4X1 NCAPD3 FOXD2 ID3 RD3 SLC35A3 HAO2 AK5 USP6NL PLA2G4A
RLF SH2D4B SOAT1 CELSR2 TOR1AIP1 ELOVL1 UPF2 HPCAL4 RNF11 TRAF5 LCE6A RGS7 CRCT1 GPBP1L1 GPHRA PDSS1 CLCA4 PPP1R12B NFYC TESK2 SYTL2 RPA2 COMMD3 TNFRSF1B KANK4
IPMK CASP9 YRDC PARS2 MMACHC NID1 GMEB1 VTCN1 NSUN6 ANKRD16 CTSS PRAMEF7 GNB1 MKI67 ZMYND12 GJA5 ASTN1 FAM167B S100A6 DISP1 CRNN CLRN3 TMEM82 SLC25A24 PAFAH2
SIRT1 BRDT STAM ZSCAN20 ETV3L PPME1 MYCBP LHPP ZRANB2 CTBP2 B4GALT2 TYW3 ZNF687 DSTYK LCE5A ST8SIA6 CNIH3 AHCTF1 PRKAB2 STK33 XCL2 ELAVL4 CPN1 GALE NRBF2
MAN1C1 LDLRAP1 DR1 GCLM FOXE3 ZNF248 CDC42 IRF2BP2 ABLIM1 RAVER2 S1PR1 CDC7 KCNA3 FAM20B PTPN14 TAS1R2 ZYG11A FMO3 SLFNL1 GPR61 GOLPH3L SPATA21 KCNQ4 SYT14 NR5A2
CACYBP NBPF15 PRRX1 DOCK1 SPOCK2 RPS27 PIK3CD DDAH1 PDZK1IP1 PBX1 RGSL1 ITGB3BP TMEM59 CCDC27 PTBP2 GUCA2A BCAS2 GBP2 DPH2 CALML6 VAMP4 TRIM33 MFAP2 NOL9 DIRAS3
NHLH2 GABPB2 KDM4A OXCT2 PROK1 PCDH15 TCERG1L SOX13 PARP1 ITIH5 IQGAP3 CYP4A22 ATE1 OLFM3 GPHRB CAPZB WDR37 TMEM278 NME7 TRIM29 ABCC2 ITGB1 AKR1A1 RHBDL2 EIF3M
RABGAP1L ASCC1 TMEM50A WDR64 CD53 TNFRSF25 OR10J1 CASZ1 HELLS PDZD8 SYF2 AP3M1 LELP1 ENSA TRIM67 PLXDC2 GBP3 CHRM4 HHEX MPP7 BATF3 DVL1 RNF207 THNSL1 EDN2
COPB1 DEPDC1 DNALI1 RAP1GAP ZNF678 SRRM1 TMEM222 GPA33 BSDC1 PPP2R2D COL24A1 HPDL KLHL17 LRRTM3 ZNF362 GRID1 RPS8 RPAP2 GTF2B AHDC1 EPHX4 CC2D1B ACP6 TNFRSF18 TMEM26
DUSP23 PRPF38A SKI ZNF37A MPZL1 ARHGEF11 VPS13D MRGPRX1 DNAJC16 TACSTD2 ATAD3C CYP26C1 GPR153 GLMN GPX7 TP53BP2 RRP15 BICC1 ACADM TTLL7 ZNF683 MAD2L2 SLC19A2 AMPD2 UNC5B
CAPRIN1 KDM2A RBM34 RBBP5 SMAP2 HMGB4 PIP5K1A POGZ CUL2 TNFRSF8 ADO SYCP1 TEKT2 PTGS2 YTHDF2 RNF19B RPS6KA1 THEM5 ARID1A RCOR3 ADD3 CAPZA3 MAPKAPK2 HYI MTF2
SLC29A3 LRRC4C MED8 CYB5R2 SCNN1D STK40 MAP3K8 APIP AJAP1 MIA3 GOLGA7B ASB17 LRRC18 CDK1 KIF1B UBE2J2 PTPRF MYOM3 SCYL3 CELF3 MLLT10 SRGAP2 SELP KCNAB2 LGALS8
MARK1 BNIP3 RNF186 RAB18 DMBT1 PMF1 NFASC UBXN11 FLI1 MAP3K6 NKX6-2 CHRM3 MARCKSL1 LMO1 MIIP NPPA OTUD1 SORT1 CD52 MASP2 ZBTB8B FRMPD2 CD244 KIAA2013 PLEKHN1
KTI12 KLHDC7A USH2A PCSK9 TMEM125 CASQ2 DPT GRHL3 TGFBR3 IGFN1 PODN FGR REG4 SHISA4 PIGM RNASEL CAPN9 CXCL12 COL8A2 ATG4C CLSTN1 FBXO42 DPH5 EPS8L3 TSEN15
LRP6 CLIC4 RSBN1 ARTN LYZL2 ZBTB8A ICMT FAM177B NUDT5 GJA9 SPAG17 UBIAD1 SIPA1L2 OTUD3 KLHL21 GRIK3 SLC16A9 PRAMEF15 B3GALT6 HEYL THRAP3 RBM20 MTPAP PRAMEF19 AMOTL1
MUL1 P4HA1 ZNF684 ANGPTL7 CD58 SORBS1 GNG4 IFT25 RAB3GAP2 ERRFI1 ASPM PALMD IL12RB2 SEC16B KCNIP2 ST7L EBNA1BP2 RAB11FIP2 DENND2D TAS1R1 NUAK2 DHCR24 ZNF644 CHD5 SNRPE
SGMS1 SYT9 SLC35F3 NEXN EEIG2 A1CF ANP32E NANOS1 CDCP2 IER5 RBM15 NDUFS5 CLCC1 MMP23B OR10J5 FAM76B ARHGEF16 RUMY1 NAV2 LGR6 CDC42BPA FAM163A PARK7 MTF1 ALG6
PAPPA2 OSCP1

Gene list: HNFA 21074721 ChIP-Seq CACO-2 Human
Study: PMID:21074721
